# motor neuron morphology variant WBPhenotype:0001331

Organism: Caenorhabditis elegans
Source: WormEnrichr library RNAi Phenotypes WormBase 2018
Set type: genes associated with a phenotype

Genes (23):
- gpx-3 (Glutathione peroxidase 3)
- snb-2 (V-SNARE coiled-coil homology domain-containing protein)
- unc-8 (Degenerin unc-8)
- grl-4 (Ground-like domain-containing protein)
- col-13 (Cuticle collagen 13)
- ZC434.9 (ShKT domain-containing protein)
- adt-3 (Peptidase M12B domain-containing protein)
- col-54 (Nematode cuticle collagen N-terminal domain-containing protein)
- nas-38 (Zinc metalloproteinase nas-38)
- F23H12.3 (IncG)
- F28H1.4 (MARVEL domain-containing protein)
- T23B12.5 (Post-GPI attachment to proteins factor 2)
- clec-4 (C-type LECtin)
- arx-5 (putative actin-related protein 2/3 complex subunit 3)
- col-77 (Nematode cuticle collagen N-terminal domain-containing protein)
- gpx-5 (Glutathione peroxidase)
- F20G2.1 (DeHydrogenases, Short chain)
- pqn-36 (Prion-like-(Q/N-rich)-domain-bearing protein)
- F47B3.3 (MARVEL domain-containing protein)
- K01A2.5 (AB hydrolase-1 domain-containing protein)
- cnt-1 (ANK_REP_REGION domain-containing protein;Arf-GAP with coiled-coil, ANK repeat and PH domain-containing protein 2;Truncated cnt-1)
- col-12 (Cuticle collagen 12)
- irx-1 (Putative iroquois-class homeodomain protein irx-1)
